Relations of Homo sapiens SYNJ1 in MSigDB transcription factor motif sets, through Pathway Commons

SYNJ1 has its expression controlled by CEBPA; CEBPB; E4F1; ELK1; FOXN1; GABPA; GABPB2; GATA1; HSF1; LMO2; MAZ; PAX5; PITX2; SP1.